# SOX2 18692474 CHIPSEQ MESC MOUSE

Organism: Mus musculus (genes given as human orthologs)
Source: ChEA3, literature ChIP-seq library
Content: genes bound by the factor in one published ChIP-seq study

Putative targets (2645):
A4GALT, AANAT, AARD, AARS1, ABCA4, ABCA6, ABCB8, ABCC1, ABCC4, ABCD3, ABCG1, ABCG2, ABHD11, ABHD14A, ABHD14B, ABHD4, ABL2, ABTB3, ACAD8, ACAP1, ACBD3, ACBD4, ACKR4, ACLY, ACOT1,
ACOT13, ACOT9, ACOXL, ACP5, ACP6, ACSBG2, ACSS1, ACTC1, ACTL7A, ACTL7B, ACTN1, ACTN4, ACTR1B, ACTR3B, ACTRT2, ACVR1B, ADAM19, ADAM23, ADAM5, ADAMTSL1, ADAMTSL4, ADAP1, ADAR, ADCY1, ADCY4,
ADGRE5, ADGRG5, ADGRV1, ADH7, ADIPOR2, ADNP, ADRB1, ADRB3, AGER, AGFG2, AGMAT, AGO1, AGO2, AGPAT2, AGPAT3, AGPAT4, AGPAT5, AGTRAP, AHCY, AHNAK, AHSA1, AIF1, AIRE, AK5, AKAP1,
AKAP12, ALDH16A1, ALDH1A2, ALDH2, ALDH3A1, ALDH3A2, ALDH4A1, ALDH7A1, ALG8, ALKBH8, ALOX15, ALOX5AP, ALOXE3, ALPK3, AMACR, AMD1, AMD1P2, AMFR, AMOTL2, AMT, ANGPT1, ANK2, ANK3, ANKRD1, ANKRD10,
ANKRD11, ANKRD13B, ANKRD17, ANKRD23, ANKRD34A, ANKRD35, ANKRD52, ANKRD6, ANKS4B, ANLN, ANO6, ANP32A, ANXA11, AP2M1, AP3B1, APBA2, APH1A, APOA2, APOBEC1, APOBR, APOC1, APOC2, APOC4, APOE, APPBP2,
APTX, AQP11, AQP3, AQP9, AQR, ARC, ARF6, ARHGAP10, ARHGAP12, ARHGAP17, ARHGAP20, ARHGAP23, ARHGAP24, ARHGAP28, ARHGAP8, ARHGDIA, ARHGEF10, ARHGEF10L, ARHGEF12, ARHGEF18, ARHGEF19, ARID1A, ARID2, ARID3B, ARID4B,
ARID5B, ARIH2, ARL13B, ARL15, ARL6, ARL6IP5, ARMC10, ARMC5, ARMCX1, ARNT, ARRDC3, ARSA, ASAH1, ASAH2, ASB1, ASB4, ASCC2, ASH2L, ASIC5, ASNS, ASPA, ASTN1, ASXL1, ATCAY, ATF6,
ATG9B, ATL1, ATN1, ATP11A, ATP1A1, ATP1A2, ATP1B1, ATP2A2, ATP2A3, ATP2B2, ATP5F1D, ATP5MC2, ATP5PD, ATP6V1G3, ATP8A1, ATP8B2, ATP9A, ATPAF2, ATRX, ATXN1, ATXN2, ATXN7L1, ATXN7L3, AURKA, AURKC,
AVPI1, AWAT2, B3GALT4, B3GNT2, B3GNT7, B4GALNT3, B4GALT1, B4GALT5, B4GALT6, BACE1, BACH1, BAG1, BAIAP2, BAIAP2L1, BANF1, BARHL1, BAZ2A, BAZ2B, BCAR1, BCAS1, BCAT1, BCAT2, BCL2, BCL2L11, BCL2L14,
BCL3, BCL6B, BCL7B, BCOR, BCS1L, BDH2, BDNF, BECN1, BET1, BHLHA15, BHLHE40, BICRA, BLCAP, BLNK, BLOC1S3, BMF, BMI1, BMPR1A, BMPR1B, BMX, BOLA2, BORCS5, BPHL, BPIFC, BRCA1,
BRD8, BRMS1, BSDC1, BST1, BST2, BTD, BTF3L4, BTN2A2, BTRC, BUB1, C12orf57, C1QTNF9, CABYR, CACHD1, CACNA1C, CACNA2D1, CACNB3, CACNB4, CACNG3, CACYBP, CADM1, CADM3, CALCA, CALCOCO2, CALD1,
CALM1, CALN1, CALY, CAMK2B, CAMK2N1, CANX, CAPN1, CAPN5, CAPNS1, CAPRIN1, CAPZB, CASK, CASP3, CASP9, CASQ2, CBARP, CBX1, CBX3, CBX5, CBX7, CBX8, CBY1, CCAR1, CCDC12, CCDC124,
CCDC14, CCDC28A, CCDC34, CCDC38, CCDC60, CCDC63, CCDC77, CCDC83, CCDC85A, CCDC85B, CCDC88B, CCKAR, CCL25, CCN1, CCN2, CCN3, CCNC, CCND3, CCNO, CCNT2, CCT3, CD109, CD14, CD160, CD2,
CD200R1, CD22, CD24, CD2BP2, CD300LG, CD38, CD47, CD6, CD68, CD79A, CDA, CDC14B, CDC25A, CDC42EP1, CDC42EP3, CDC42SE1, CDCA3, CDCA4, CDCA5, CDCA8, CDH1, CDH10, CDH13, CDH3, CDH6,
CDK12, CDK14, CDK17, CDK19, CDK2, CDK2AP1, CDK5, CDKL3, CDKL4, CDKN1B, CDR2, CDS1, CDSN, CDX1, CDX4, CDYL, CEBPD, CEBPE, CEBPZ, CELF1, CELF3, CELSR3, CEMIP2, CENATAC, CENPA,
CENPL, CENPM, CEP112, CEP164, CEP55, CEP68, CEP89, CEPT1, CERKL, CFAP20, CFAP263, CFB, CFH, CFLAR, CFP, CGNL1, CHCHD2, CHCHD3, CHCHD4, CHD2, CHD6, CHD7, CHD9, CHI3L1, CHML,
CHMP1A, CHMP4C, CHN2, CHRM4, CHST10, CHST8, CIC, CIDEA, CILK1, CIMAP1A, CISD1, CISH, CIT, CITED2, CKAP2, CKAP4, CKB, CKS1B, CLCC1, CLCN3, CLCN6, CLDN14, CLDN2, CLDN4, CLDN5,
CLEC11A, CLEC12A, CLIC1, CLIP3, CLK1, CLK4, CLN3, CLN5, CLPB, CLPS, CLPTM1, CLRN1, CMAS, CMKLR2, CMTM5, CMTM7, CNGA3, CNIH4, CNN3, CNOT10, CNOT3, CNOT9, CNPY1, CNPY2, CNTNAP2,
COASY, COBL, COIL, COL17A1, COL4A1, COL4A2, COMMD3, COMMD4, COPS5, COPS6, COPZ2, COQ10A, COQ2, COQ5, CORO2B, CORO6, COX4I1, COX5A, COX6B2, COX6C, COX7A1, COX7B, COX7C, COX8A, CPE,
CPLX1, CPSF4, CPT1A, CREB3L2, CREB3L4, CRELD1, CRIP1, CRIP2, CRIPTO, CRISP1, CRKL, CRMP1, CROCC, CRP, CRTAC1, CRY1, CRYGC, CRYGD, CRYZL1, CSF2RA, CSN3, CSNK1E, CSNK1G2, CSNK2A1, CSPG5,
CSPP1, CSRNP1, CSRP1, CST3, CSTF1, CSTF2T, CSTF3, CTBP2, CTDSP2, CTH, CTNNAL1, CTNNB1, CTSA, CTSB, CTSF, CTSW, CUL4B, CUL5, CWF19L2, CXCR4, CXXC5, CYB5A, CYP11A1, CYP51A1, CYTH2,
DAB1, DAB2IP, DAD1, DALRD3, DAPK3, DAPP1, DARS2, DAXX, DBF4, DCAF4, DCDC2, DCLRE1C, DCTN2, DCUN1D3, DDAH2, DDC, DDI2, DDIT4, DDIT4L, DDR1, DDX17, DDX19B, DDX24, DDX31, DDX56,
DDX6, DEDD2, DEF8, DEFB1, DENND2A, DENND2B, DENND2C, DEPTOR, DET1, DGCR2, DGKE, DGKH, DGKQ, DHH, DHRS7B, DHX32, DHX34, DHX35, DHX37, DHX57, DHX8, DHX9, DIDO1, DIP2B, DIXDC1,
DKK1, DLC1, DLG1, DLGAP2, DLGAP3, DLGAP5, DLL1, DLL4, DLX6, DMAC2L, DMD, DMKN, DMTN, DNAI4, DNAI7, DNAJB6, DNAJC16, DNAJC6, DNAJC7, DND1, DNMT3A, DNMT3B, DNMT3L, DOCK5, DOCK7,
DOCK8, DOK2, DOLPP1, DPAGT1, DPEP3, DPH3, DPP4, DPP6, DPPA2, DPPA3, DPPA4, DPPA5, DPYS, DPYSL4, DRAM2, DRC3, DRC8, DST, DSTYK, DTNA, DTNB, DTWD2, DUS1L, DUS3L, DUSP1,
DUSP10, DUSP12, DUSP6, DVL2, DYNC1I2, DYNC1LI1, DYNC2I2, DYRK3, EAF2, EBF1, EBF2, EBF3, EBI3, ECHDC2, ECT2, EDN2, EEA1, EED, EEF1A1, EEF1G, EEF2, EEF2K, EFHB, EFHD2, EFNA4,
EFNB2, EFNB3, EFS, EGF, EGLN3, EGR2, EGR3, EHD1, EHF, EHMT1, EHMT2, EI24, EIF1, EIF2AK2, EIF2D, EIF3L, EIF4A1, EIF4A2, ELAVL1, ELAVL2, ELAVL4, ELL2, ELMO1, ELOC, ELOVL6,
ELOVL7, EMB, EMC8, EMP2, ENAH, ENC1, ENO1, ENOPH1, ENPP3, ENPP6, ENTPD1, EPAS1, EPB41L1, EPB41L3, EPB41L4A, EPC1, EPC2, EPCAM, EPHA1, EPHA4, EPHB1, EPHB4, EPHX2, EPHX3, EPN2,
ERAS, ERCC2, ERCC6, ERLIN1, ERP44, ESPN, ETAA1, ETFDH, ETV1, ETV2, ETV4, ETV5, ETV6, EVC, EVC2, EXOC3L1, EXOSC4, EXOSC6, EXT1, EXTL1, EYA1, EYA2, EZH1, EZH2, F13B,
F2RL1, FABP1, FABP3, FAH, FAM234A, FARP1, FASN, FBF1, FBLIM1, FBLN1, FBP1, FBXL12, FBXL13, FBXL19, FBXL3, FBXO15, FBXO2, FBXO22, FBXO27, FBXO31, FBXO32, FBXO44, FBXO47, FBXO5, FBXO6,
FBXO7, FBXO9, FBXW10, FBXW9, FDFT1, FEM1A, FEM1B, FEZF2, FGD1, FGD4, FGF17, FGF4, FGFBP1, FGFR1, FGFR2, FGR, FHIT, FIBP, FIGN, FKBP4, FKBP7, FKBP8, FLACC1, FLAD1, FLCN,
FLI1, FLRT3, FLYWCH1, FN1, FNBP1, FNBP4, FNDC1, FNDC3B, FNDC4, FOLR2, FOS, FOXA2, FOXD1, FOXD2, FOXD4, FOXJ1, FOXP1, FOXR1, FPR2, FRAT1, FRAT2, FREM2, FRMD6, FRRS1, FRS2,
FRYL, FSCN1, FSD1L, FSTL1, FUBP3, FUNDC1, FUT9, FUZ, FZD10, FZD2, FZD3, FZD5, FZD7, FZD8, G6PC2, GABARAP, GABARAPL2, GABRA6, GABRP, GAD1, GAD2, GADD45A, GADD45B, GADD45G, GALNT2,
GALNT9, GALR2, GAPDH, GAS1, GAS7, GATB, GBA2, GBF1, GBX2, GCDH, GCK, GCKR, GCLC, GCLM, GCM1, GCNT1, GCNT2, GCOM1, GDF3, GDF5, GEMIN7, GFOD1, GFPT2, GGA2, GGPS1,
GGT5, GHRH, GIMAP4, GIP, GIPC1, GIT1, GJA1, GJB3, GJB4, GJC1, GLDC, GLI2, GLOD5, GLRX2, GLS2, GLT1D1, GLTP, GLUD1, GMEB1, GNA11, GNA13, GNAI2, GNAS, GNB5, GNG13,
GNL3L, GNPNAT1, GNRHR, GOLGA7, GOLPH3, GOLPH3L, GOT1L1, GPA33, GPAA1, GPATCH1, GPATCH3, GPBP1L1, GPC4, GPC6, GPKOW, GPN1, GPR108, GPR141, GPR142, GPR157, GPR179, GPR19, GPR45, GPRC5B, GPS1,
GPT2, GPX2, GPX4, GPX7, GRAMD1A, GRAMD2B, GRAP2, GRHL2, GRIK3, GRIK4, GRM4, GRSF1, GSC, GSE1, GSK3A, GSN, GSPT1, GSTA3, GSTA4, GSTM3, GSX1, GTF2A1, GTF2F2, GTF2I, GTF2IRD2,
GTF3C3, GTF3C4, GTPBP2, GTPBP6, GTSE1, GZF1, H1-1, H1-2, H1-3, H1-4, H1-5, H1-6, H2AC11, H2AC12, H2AC13, H2AC15, H2AC20, H2AC21, H2AC25, H2AC4, H2AC6, H2AC7, H2AC8, H2AJ, H2AX,
H2AZ1, H2BC11, H2BC12, H2BC13, H2BC14, H2BC15, H2BC21, H2BC26, H2BC27P, H2BC3, H2BC4, H2BC6, H2BC7, H2BC8, H2BP2, H3-3B, H3C1, H3C10, H3C11, H3C2, H3C3, H3C4, H3C6, H3C8, H4C1,
H4C11, H4C12, H4C14, H4C16, H4C2, H4C3, H4C4, H4C6, H4C8, H4C9, H6PD, HADH, HAL, HAS3, HASPIN, HAT1, HAVCR1, HBEGF, HBP1, HBS1L, HDAC1, HDAC6, HDAC7, HDAC9, HDDC3,
HEATR1, HECTD3, HEG1, HELB, HELLS, HELZ, HERC4, HES7, HESX1, HEXA, HEXB, HHIP, HIF1AN, HINFP, HIP1, HIVEP3, HK2, HK3, HLF, HLTF, HMGB1, HMGB3, HMGCR, HMGN5, HMMR,
HMOX1, HNRNPA2B1, HNRNPDL, HNRNPL, HNRNPR, HNRNPU, HOXA1, HOXB1, HOXB13, HOXC13, HOXC5, HOXC6, HOXD12, HOXD13, HPS3, HS3ST3B1, HS6ST1, HS6ST2, HSD17B1, HSD17B11, HSD17B14, HSD17B3, HSDL2, HSF2, HSP90AA1,
HSP90AB1, HSPA12A, HSPA1B, HSPB1, HTR1D, HTR3B, HYAL1, HYAL2, HYAL3, IARS1, ICE2, ID1, ID3, IDH2, IDH3A, IDUA, IER2, IER3, IER5L, IFI30, IFI35, IFITM1, IFITM2, IFITM3, IFNAR1,
IFNAR2, IFNG, IFNGR2, IFRD2, IFT172, IGF1, IGF2BP2, IGF2BP3, IGFALS, IGFBP2, IGFBPL1, IGSF5, IGSF8, IL10, IL12B, IL17D, IL17RD, IL2, IL20RA, IL25, IL6ST, ILF3, IMPA2, IMPDH2, INA,
ING4, INHA, INHBC, INMT, INO80, INO80B, INPP5J, INPPL1, INSL3, INSM1, INVS, IP6K1, IPMK, IPO5, IQCK, IREB2, IRF1, IRX2, IRX5, ISLR2, ITFG2, ITGA1, ITGA5, ITGA9, ITGAV,
ITGB3, ITGB8, ITPK1, ITPR1, ITSN1, JAG1, JAM2, JAM3, JARID2, JPH3, JUNB, JUP, KANK3, KANK4, KAT2B, KAT7, KAT8, KATNAL2, KBTBD2, KBTBD8, KCMF1, KCNA7, KCNIP2, KCNJ5, KCNJ6,
KCNJ8, KCNJ9, KCNK1, KCNK5, KCNN1, KCNN2, KCNQ2, KCNRG, KCNT2, KCNU1, KCTD2, KCTD3, KCTD4, KCTD6, KDM2B, KDM3A, KDM3B, KDM4C, KHDRBS3, KIF11, KIF13A, KIF13B, KIF18A, KIF20A, KIF21A,
KIF2C, KIF3A, KIF5A, KIFC1, KIFC3, KIRREL2, KIT, KLF12, KLF2, KLF3, KLF6, KLF7, KLF9, KLHDC3, KLHDC7A, KLHL13, KLHL2, KLHL21, KLHL26, KLHL28, KLHL34, KLHL5, KLHL7, KMT2B, KMT5C,
KNCN, KRT12, KRT9, KRTAP13-1, KRTAP5-5, KTI12, L1TD1, L2HGDH, LAMA1, LAMC2, LAP3, LAPTM4A, LAPTM4B, LARP7, LARS1, LASP1, LATS2, LCOR, LDB1, LDHAL6B, LDHB, LDHD, LEF1, LEFTY1, LEFTY2,
LEMD1, LENG9, LEO1, LETMD1, LFNG, LGALS2, LGALS9, LGR4, LHX3, LHX5, LIMA1, LIMS1, LIPH, LIX1, LMAN1, LMAN2, LMBR1, LMBRD2, LMNB2, LMTK2, LMX1B, LNPEP, LONP1, LONRF1, LONRF2,
LPAR6, LPP, LRAT, LRCH4, LRIG1, LRP2, LRPAP1, LRRC15, LRRC2, LRRC28, LRRC34, LRRC36, LRRC40, LRRN2, LRRTM3, LSM10, LSM2, LTBR, LUZP1, LY6E, LY6G6C, LY75, LYPD3, LYPLA1, LYRM1,
LYSMD3, LZTS2, M6PR, MACO1, MACROH2A1, MAD1L1, MAD2L1BP, MAFA, MAFB, MAGED1, MAGI1, MAGI3, MAGOH, MAK16, MAMDC2, MANEA, MAP2K1, MAP4K4, MAP7D1, MAPK12, MAPK15, MAPK4, MAPKAP1, MAPKAPK3, MAPKAPK5,
MARCKS, MARS1, MAS1, MASP2, MAT2B, MATN2, MATN3, MAX, MBD3, MBP, MBTPS1, MBTPS2, MC1R, MCF2, MCF2L, MCL1, MCM10, MCM3, MCTS1, MCUR1, MDC1, MDGA1, MDK, MDM4, MEA1,
MED1, MED14, MED17, MED18, MED23, MED25, MED26, MEF2B, MEF2D, MEGF9, MEIG1, MEIS1, MESD, MESP2, METTL15, METTL16, METTL27, MEX3C, MFNG, MGAT3, MGAT4C, MGAT5B, MGRN1, MIB2, MIDN,
MIF, MIX23, MKNK1, MKRN1, MLLT11, MLLT6, MLX, MMACHC, MME, MMEL1, MMP11, MMP20, MMP21, MN1, MOAP1, MOB3C, MOBP, MOCOS, MOG, MOGAT1, MOGS, MORC1, MORC3, MOV10, MPDU1,
MPND, MPZL1, MRAS, MREG, MRFAP1, MRGPRE, MRM2, MRPL24, MRPL36, MRPL38, MRPL45, MRPL51, MRPS10, MRPS12, MRPS18B, MRPS23, MRPS24, MRPS31, MRTFA, MS4A10, MSH2, MSH5, MSH6, MSI1, MSLN,
MSMB, MSX1, MT1A, MT2A, MTF2, MTFR1, MTHFR, MTM1, MTMR12, MTMR9, MTNR1A, MTRF1L, MTSS1, MTUS1, MUC1, MUSK, MVD, MXD3, MYBL1, MYBL2, MYBPH, MYC, MYCL, MYCN, MYD88,
MYEF2, MYH9, MYL11, MYO18A, MYO1E, MYO1G, MYO5C, MYOZ3, MYT1, MYT1L, N4BP2, NAA80, NACC2, NAMPT, NANOG, NANOS3, NAPG, NAPRT, NARS1, NAV1, NBR1, NCAM1, NCEH1, NCF2, NCOA3,
NCOA5, NCOA7, NCOR1, NCOR2, NCS1, NDC1, NDOR1, NDRG4, NDST1, NDUFB4, NDUFB8, NDUFS6, NDUFV1, NDUFV2, NECTIN2, NECTIN3, NEDD4, NEDD4L, NEFL, NEFM, NELFA, NELFE, NEMF, NES, NEURL1,
NEURL2, NEUROD1, NEUROG1, NEUROG3, NF2, NFASC, NFAT5, NFATC2IP, NFE2L2, NFIB, NFKBIA, NFKBIB, NFYB, NHSL1, NICN1, NID2, NINJ1, NINJ2, NKIRAS2, NKX2-2, NKX2-4, NKX6-2, NMD3, NME1, NMU,
NNMT, NNT, NOCT, NOD1, NODAL, NOL6, NOL9, NOLC1, NOTCH1, NPAS3, NPC1, NPHS1, NPTX2, NPY1R, NQO1, NQO2, NR0B1, NR1H2, NR1I3, NR2F6, NR5A2, NR6A1, NRARP, NRBP2, NRIP1,
NRSN1, NRTN, NSD2, NSD3, NSF, NSMAF, NT5C2, NT5C3A, NT5DC2, NT5E, NTN1, NTN3, NTNG1, NTNG2, NUAK2, NUBPL, NUCKS1, NUDCD2, NUDT1, NUDT13, NUDT21, NUDT4, NUFIP2, NUP35, NUP88,
NUSAP1, NVL, NXN, NXPH1, NXPH3, NXPH4, NXT1, OAS2, OAZ1, ODAD4, OGFOD1, OGT, OIP5, OLFML2A, OLFML2B, ONECUT1, OPN3, OSBPL11, OSBPL3, OSBPL6, OSTF1, OTOP1, OTUD7A, OTUD7B, OTX2,
OVOL2, OXR1, OXTR, P3H1, P3H3, P4HA3, P4HB, PACS1, PAFAH1B1, PAFAH1B3, PAFAH2, PAK1IP1, PALM2AKAP2, PALMD, PALS2, PARP1, PARP14, PARP16, PARP6, PASK, PATZ1, PAX6, PBK, PCBP3, PCBP4,
PCCB, PCDHGA1, PCDHGA12, PCDHGA2, PCDHGA3, PCDHGB1, PCDHGC5, PCGF5, PCMTD1, PCOLCE2, PCSK1N, PCYT1B, PDCD7, PDCL, PDCL2, PDE1A, PDE1B, PDE4C, PDE7A, PDE8A, PDGFA, PDGFC, PDHB, PDIA4, PDIA6,
PDIK1L, PDK1, PDLIM1, PDLIM4, PDPK1, PDPN, PDSS1, PDYN, PDZD4, PDZD7, PDZK1, PECAM1, PEF1, PEG10, PEG3, PELI3, PELP1, PER1, PER3, PEX11A, PF4, PFKFB4, PFN1, PGA5, PGAP6,
PGGHG, PGLS, PGM2L1, PHACTR1, PHACTR3, PHB1, PHC1, PHF12, PHF13, PHF19, PHF20, PHF21A, PHF23, PHF3, PHIP, PHKG2, PHLDA2, PHOX2B, PHTF2, PHYH, PI16, PIAS3, PIAS4, PIF1, PIGV,
PIH1D1, PIK3R2, PIM1, PIM2, PIM3, PIN4, PINK1, PIP4P1, PIP5K1A, PIPOX, PIR, PITPNC1, PITX2, PITX3, PKD2, PKIA, PKM, PKMYT1, PKN2, PKNOX1, PLA2G10, PLA2G12B, PLA2G1B, PLA2G3, PLA2G4E,
PLA2G5, PLA2G6, PLAUR, PLCD3, PLCD4, PLCE1, PLCG2, PLCXD1, PLD3, PLEC, PLEKHA1, PLEKHA2, PLEKHA3, PLEKHA7, PLEKHF2, PLEKHG3, PLEKHM1, PLIN3, PLK3, PLOD1, PLPP1, PLPP3, PLSCR1, PLXDC1, PLXNA2,
PMAIP1, PMPCB, PMVK, PNMA2, PNP, PNPLA1, PNRC1, POC1A, PODXL, POFUT2, POLD2, POLDIP3, POLR1F, POLR2E, POLR2J, POLR3A, POLR3GL, POMP, POMT1, POPDC3, PORCN, POU2F3, POU5F1, PPCDC, PPEF2,
PPHLN1, PPIC, PPIH, PPM1B, PPM1E, PPME1, PPP1CC, PPP1R10, PPP1R14A, PPP1R15B, PPP1R16B, PPP1R7, PPP1R9A, PPP2R2D, PPRC1, PPT1, PRAP1, PRCC, PRCP, PRDM10, PRDM14, PRDX2, PRDX6, PREP, PRKAG1,
PRKAR2A, PRKCI, PRKCQ, PRKCSH, PRKN, PRMT3, PRMT8, PRODH2, PROZ, PRPF18, PRPH, PRPS1, PRPS2, PRR11, PRR13, PRRC2A, PRRG4, PRRT3, PRSS22, PRSS33, PRSS50, PRTG, PSIP1, PSMD1, PSMD7,
PSMD8, PTBP2, PTCD1, PTCH2, PTEN, PTGER2, PTGFRN, PTGIS, PTGR2, PTGS1, PTK2B, PTK7, PTMA, PTOV1, PTPN13, PTPN18, PTPN2, PTPN6, PTPRF, PTPRG, PTPRZ1, PUM1, PURA, PVR, QPRT,
QRFPR, QRICH1, QTMAN, RAB11B, RAB1A, RAB20, RAB24, RAB2B, RAB30, RAB38, RAB3IP, RAB4A, RAB5B, RAB7A, RAB8B, RABGAP1L, RABGEF1, RABIF, RACGAP1, RACK1, RAD18, RAD23B, RAD51B, RAG2, RAI1,
RAI14, RALB, RALBP1, RALGDS, RANGAP1, RAP1B, RAPGEF5, RARG, RARS1, RASGRP1, RASL10B, RASSF1, RAX, RBAK, RBBP5, RBBP7, RBFOX1, RBFOX2, RBL2, RBM14, RBM34, RBMS2, RBPJ, RBPMS2, RCAN2,
RCC1L, RCC2, RCL1, RCN1, RCOR2, RDX, REEP3, REEP5, REG3G, RENBP, REPS1, RERG, REST, RETN, REV3L, RFC5, RFFL, RFNG, RFWD3, RFX2, RFX4, RFX5, RFXANK, RGMA, RGMB,
RGS14, RGS16, RGS6, RGS9, RHBDD2, RHD, RHOA, RHOB, RHOD, RHOF, RHOU, RHPN2, RIC8B, RIF1, RIGI, RIOK2, RIPK3, RIPPLY1, RLIM, RNASE11, RNASE12, RNASE4, RNASEH2A, RNASEH2B, RNASEL,
RNF10, RNF125, RNF13, RNF138, RNF141, RNF167, RNF180, RNF182, RNF32, RNF40, ROR1, RPAP1, RPE, RPF2, RPIA, RPL13A, RPL18, RPL21, RPL22, RPL23, RPL27, RPL28, RPL29, RPL3, RPL37A,
RPP25, RPRM, RPS11, RPS14, RPS17, RPS18, RPS19, RPS21, RPS23, RPS26, RPS27L, RPS3A, RPS5, RPS7, RPS8, RPS9, RRAGD, RRAS, RREB1, RRM2, RRN3, RSBN1, RTN3, RTN4, RTP4,
RTTN, RUFY3, RUSC2, RXFP4, RXRA, RYBP, S100A1, S100A13, S1PR2, S1PR3, SAA1, SAA2, SAA3P, SACS, SALL2, SALL3, SALL4, SAMM50, SAP30, SARS1, SARS2, SASH1, SATB1, SAXO6, SBSN,
SCAF4, SCAMP5, SCARB2, SCD5, SCGB1A1, SCGB3A1, SCGN, SCHIP1, SCN1A, SCN3A, SCN5A, SCNN1A, SCOC, SCYL1, SDC4, SDCBP2, SDF2, SDHC, SDK1, SEC24B, SELENOK, SEMA3E, SEMA4B, SEMA6C, SENP1,
SENP2, SERINC5, SERPINH1, SERTAD2, SESN2, SESN3, SET, SETD1B, SETX, SEZ6, SF3B1, SF3B5, SFPQ, SFRP4, SFTPD, SFXN1, SGCE, SGK1, SGMS1, SGMS2, SGO2, SH2B1, SH2D4B, SH3BP4, SH3GL2,
SHC1, SHC3, SHC4, SHE, SHF, SHKBP1, SHROOM3, SI, SIL1, SIPA1L1, SIRPA, SIRT2, SIX3, SIX4, SKAP2, SKIC2, SKIL, SKOR1, SKP2, SLC12A2, SLC12A4, SLC12A7, SLC12A8, SLC12A9, SLC13A2,
SLC15A1, SLC15A3, SLC15A4, SLC16A1, SLC16A11, SLC16A13, SLC16A2, SLC16A6, SLC1A3, SLC1A4, SLC1A5, SLC20A2, SLC22A7, SLC23A2, SLC25A1, SLC25A11, SLC25A13, SLC25A20, SLC25A25, SLC25A26, SLC25A36, SLC25A4, SLC25A40, SLC25A44, SLC25A51,
SLC26A1, SLC26A9, SLC27A2, SLC29A1, SLC2A3, SLC2A8, SLC30A2, SLC34A1, SLC35B4, SLC35E3, SLC35F2, SLC37A1, SLC37A4, SLC38A2, SLC38A4, SLC39A1, SLC39A14, SLC3A2, SLC41A2, SLC41A3, SLC43A1, SLC45A1, SLC45A4, SLC46A2, SLC4A11,
SLC4A2, SLC4A8, SLC4A9, SLC5A1, SLC5A11, SLC6A1, SLC6A15, SLC6A6, SLC6A7, SLC6A8, SLC71A1, SLC7A3, SLC7A4, SLC7A5, SLC7A7, SLC7A8, SLC9A1, SLC9A2, SLC9A8, SLC9A9, SLCO2A1, SLCO4A1, SLCO4C1, SLCO5A1, SLMAP,
SLX1B, SMAD6, SMAD7, SMARCA2, SMARCAD1, SMARCAL1, SMARCD1, SMCHD1, SMCR8, SMG7, SMNDC1, SMPDL3B, SMS, SMUG1, SMYD2, SNAI1, SNAI3, SNAPC3, SNRPA, SNRPG, SNRPN, SNTB2, SNU13, SNURF, SNX1,
SNX10, SNX11, SNX13, SNX27, SNX4, SNX9, SOAT1, SOCS2, SOCS3, SOCS7, SOD2, SON, SORBS1, SORT1, SOX11, SOX13, SOX2, SOX21, SOX7, SP2, SP3, SP8, SP9, SPACA5, SPAG6,
SPAG9, SPATS1, SPEF1, SPEG, SPHK2, SPIC, SPIN1, SPINT1, SPINT4, SPIRE1, SPIRE2, SPP1, SPRED1, SPRED2, SPRR2B, SPRY2, SPRY4, SPSB1, SPSB2, SPSB4, SRC, SRCIN1, SREBF2, SRGAP3, SRP68,
SRPK1, SRRT, SRSF11, SRSF6, SRSF7, SS18, SSBP3, SSR2, SSTR4, ST3GAL4, ST6GAL1, ST7, ST8SIA1, ST8SIA2, STAC2, STAG1, STAM, STAMBPL1, STARD8, STAT1, STAT3, STAT4, STEAP2, STK10, STK35,
STK38, STK38L, STK39, STK4, STK40, STMN3, STX3, STYXL2, SUGCT, SUGT1, SULF1, SULF2, SULT1A1, SUMO1, SUMO2, SUMO3, SUN1, SUPT6H, SUSD2, SYK, SYNCRIP, SYNGR1, SYNGR4, SYNJ2, SYPL2,
SYT3, SYT7, TAAR5, TAAR6, TAF12, TAF5L, TAF8, TAL2, TANC1, TAPBP, TAS1R1, TBC1D10B, TBC1D13, TBC1D14, TBC1D24, TBC1D25, TBC1D31, TBC1D9, TBCE, TBL1X, TBL1XR1, TBX15, TBX4, TBX6, TBXAS1,
TBXT, TCAP, TCEA1, TCEA3, TCEAL8, TCERG1, TCF20, TCF3, TCF4, TCF7, TCF7L2, TCL1A, TCP11, TCTA, TDG, TDH, TDP2, TDRD3, TEC, TEK, TENM4, TESK2, TEX14, TEX2, TEX264,
TEX9, TFB1M, TFDP2, TFPI, TGFBRAP1, TGIF2, TGM2, THAP2, THBD, THBS2, THEM4, THRA, THYN1, TIAL1, TICAM2, TIGD2, TIMD4, TIMM13, TIMP1, TIMP4, TLCD5, TLE1, TLE3, TLE4, TLE6,
TLK1, TLNRD1, TLR3, TLR6, TLX1, TM4SF1, TM4SF20, TM7SF2, TM7SF3, TM9SF3, TM9SF4, TMBIM1, TMC5, TMC7, TMED1, TMED10, TMED4, TMEFF1, TMEM106A, TMEM11, TMEM135, TMEM139, TMEM140, TMEM145, TMEM170A,
TMEM181, TMEM37, TMEM39A, TMEM40, TMEM41B, TMEM43, TMEM51, TMEM60, TMEM63A, TMEM69, TMEM70, TMEM87B, TMEM98, TMOD1, TMOD3, TMSB10, TNFRSF13C, TNFRSF18, TNFRSF19, TNFSF12, TNFSF12-TNFSF13, TNIP1, TNK1, TNK2, TNRC6B,
TNRC6C, TNS3, TOM1, TOM1L2, TOMM34, TOMM40, TOMM40L, TOP2A, TOP3A, TOP3B, TOR3A, TOX4, TP53, TPD52, TPGS1, TPI1, TPM1, TPM3, TPRA1, TPTE2, TPX2, TRA2B, TRAF3IP2, TRAF7, TRAIP,
TRAK1, TRAPPC6A, TREM2, TRH, TRIB2, TRIB3, TRIM13, TRIM2, TRIM24, TRIM25, TRIM26, TRIM28, TRIM31, TRIM34, TRIM36, TRIM40, TRIM44, TRIM47, TRIM62, TRIM71, TRIM8, TRIP10, TRIP6, TRPM7, TSC22D1,
TSEN2, TSHZ2, TSPAN11, TSPAN17, TSPAN32, TSPO2, TSSK3, TTC1, TTC12, TTC23, TTC5, TTC9B, TTL, TTN, TTYH1, TUBA3C, TUBB2B, TUBB3, TULP3, TUT1, TWF2, TWSG1, TXNDC12, TXNIP, TYRO3,
U2AF2, UACA, UBA3, UBAP2, UBB, UBE2B, UBE2D3, UBE2E1, UBE2F, UBE2G2, UBE2K, UBE2O, UBE2R2, UBE4A, UBL3, UBL5, UBR2, UBR5, UBXN2A, UBXN8, UCK2, UFM1, UGCG, UGDH, UGGT1,
UGP2, UHRF2, ULK1, UNC45A, UNC5B, UNG, UNK, UPK1A, UPP1, UQCR11, URM1, UROD, USP1, USP10, USP14, USP22, USP28, USP29, USP3, USP33, USP37, USP39, USP48, USP5, UTF1,
UTP4, UTRN, UXS1, VAMP1, VANGL2, VAV3, VCP, VDAC1, VEGFC, VEZF1, VGLL4, VIM, VIT, VKORC1, VPREB1, VPREB3, VPS18, VPS28, VPS36, VPS50, VPS51, VPS52, WASF2, WASF3, WBP1,
WBP11, WDR1, WDR27, WDR33, WDR45B, WDR47, WDR55, WDR76, WDR82, WIF1, WLS, WNK1, WNT5A, WRAP53, WSB1, WTAP, WWP1, XKR5, XPA, XPO7, XRCC1, XRCC5, XRN2, YARS2, YBX1,
YES1, YJU2, YPEL2, YPEL3, YPEL5, YWHAE, YWHAG, YWHAQ, ZBED3, ZBTB1, ZBTB12, ZBTB20, ZBTB22, ZBTB32, ZBTB34, ZBTB37, ZBTB38, ZBTB40, ZBTB41, ZBTB44, ZC3H11A, ZC3H3, ZC3H8, ZC3HAV1, ZC3HAV1L,
ZCCHC8, ZCCHC9, ZCRB1, ZDHHC19, ZER1, ZFAND1, ZFAND5, ZFC3H1, ZFHX2, ZFHX3, ZFP1, ZFP36L1, ZFP36L2, ZFP41, ZFP42, ZFP57, ZFP64, ZFP82, ZFPL1, ZFR, ZFYVE1, ZFYVE26, ZIC2, ZIC5, ZIK1,
ZKSCAN1, ZMAT2, ZMAT5, ZMYM1, ZMYND10, ZMYND8, ZNF148, ZNF235, ZNF250, ZNF280B, ZNF280C, ZNHIT3, ZRANB3, ZSCAN10, ZSCAN2, ZSCAN22, ZSWIM1, ZW10, ZWINT, ZYG11B
